Gene list: Eosinophil 18 Paul Et Al. 2015
Species: Homo sapiens
Database: Enrichr library MAGNET 2023
Set type: genes differentially expressed in disease samples or models against controls
Resource: https://magnet-winterlab.herokuapp.com/

Genes (610):
ABCC4, ABCD1, ABHD14B, ABI2, ABR, ACOT13, ACSL1, ACSS2, ADAM15, AFF4, AGFG2, AGPAT4, AGPAT5, AGPS, AGTRAP, ALDH1L1, ALDH2, AMFR, ANO6, ANP32E, ANXA3, ANXA5, AP2A2, AP3S1, APIP,
ARF1, ARHGAP19, ARHGAP21, ARHGAP27, ARHGAP6, ARHGAP9, ARID3A, ARL11, ARL8A, ARMC9, ARPC1A, ARPC4, ARSB, ATG16L2, ATG2B, ATP10A, ATP13A3, ATP1A3, ATP2A2, ATP2B1, ATP5PD, ATP6AP2, ATP6V0C, ATP6V1F, ATP8B4,
BAHCC1, BASP1, BAZ2B, BCAS3, BDP1, BHLHA15, BLM, BNIP2, BOD1L1, BRD3, BTAF1, BTG2, BTNL9, BUB1B, C1RL, CABLES1, CALCOCO1, CALR, CAMK1, CAMK2A, CAMKK2, CAND1, CAP1, CAPN3, CASZ1,
CBL, CBR3, CCAR1, CCDC102A, CCDC32, CCDC69, CCDC88B, CCNF, CD63, CD79B, CDC14A, CDC25B, CDK12, CDK13, CDK18, CDKN3, CDV3, CEACAM1, CEBPE, CENPE, CENPL, CEP350, CERK, CHD1, CHPF,
CHST12, CISD1, CISD3, CKAP5, CLCN3, CLEC12A, CLEC2D, CLYBL, CMTM3, CMTM4, CNNM4, CNR2, COMMD7, COPE, COPZ2, COQ9, CRELD2, CSF2RBP1, CSGALNACT2, CSRNP1, CTSH, CTSL, CTSZ, CUEDC1, CUL4A,
CUL7, CXXC1, CYB5B, CYFIP1, CYTH1, CYTH4, DAP, DAPK2, DDX17, DEF8, DENND4A, DEPTOR, DHDH, DHX38, DIDO1, DIO2, DLAT, DMWD, DMXL1, DNAAF10, DNAJB9, DNAJC10, DNAJC19, DNAJC3, DNMT3B,
DNPEP, DPY19L3, DROSHA, DSTYK, DTNBP1, DTX4, DUSP11, DUSP18, DUSP23, DYNC1I2, DYNLRB1, ECHS1, EDEM1, EGR1, EIF2AK1, EIF3M, EIF4G3, ELMO1, ELOVL5, EMID1, EMILIN2, EPX, ERC1, ERP44, ESCO2,
ETNK1, EVI2B, F5, FAM107B, FAM110A, FAM78A, FAR2, FBXL8, FBXO9, FFAR2, FLOT2, FMR1, FNBP1, FNDC3A, FNDC3B, FOXRED2, FUCA2, G6PC3, GAB2, GABPB2, GADD45B, GALK1, GALNT11, GALNT6, GANAB,
GAPT, GCAT, GCLC, GDI2, GFER, GFM1, GFOD1, GFPT1, GLB1, GLB1L, GLG1, GLO1, GLUD1, GNG12, GNL2, GNL3L, GNPTAB, GPR132, GRB10, GSTM5, GTF2H3, GUK1, GXYLT1, GYG1, HADH,
HADHA, HDAC6, HDC, HEATR1, HEATR3, HECTD1, HERPUD1, HES1, HEXA, HIGD2A, HIP1, HIPK1, HLF, HLX, HMGN2, HMMR, HMOX1, HNRNPUL1, HOMER2, HSD17B10, HSD17B11, HSD17B12, HSPA2, HYI, HYOU1,
ICA1, ID1, IER3IP1, IGF1R, IGSF6, IKZF2, IL17RB, IL33R, IL4R, IMPA2, INO80D, IPMK, IRAG2, IRF7, ISG15, ISG20L2, ITGAV, ITGB5, ITM2B, ITPR1, ITPR3, ITPRIPL1, ITSN1, KATNAL1, KCNQ5,
KCTD14, KCTD20, KGD4, KIF18B, KIF1B, KIF3A, KIT, KLF13, KLHL5, KRT18, KTN1, L3MBTL3, LAIR1, LAT2, LCP2, LDB1, LGMN, LIAS, LMNB2, LPAR2, LPCAT2, LPGAT1, LTB4R, LTBR, LXN,
MAD2L1, MAGT1, MAML3, MAP3K3, MAP4, MAP4K3, MARVELD1, MAST2, MAT2B, MBOAT1, MCM10, MDGA1, MECR, MED13L, MED20, METAP2, MFAP3, MFHAS1, MFN1, MICAL1, MICAL3, MICALL2, MLLT3, MORF4L2, MPP4,
MRPL3, MRPL9, MRPS5, MTA3, MTFP1, MTFR1, MTSS1, MTX2, MYL12B, MYO10, N4BP2L1, NAA50, NAGLU, NAP1L4, NARF, NAV1, NCOA2, NCOR1, NDST1, NDST2, NDUFB5, NDUFS1, NEDD9, NEFH, NENF,
NFAM1, NFE2L1, NGLY1, NHSL2, NIN, NIPSNAP1, NMRAL1, NOL11, NRXN1, NUCB1, NUCB2, NUDT3, NUMA1, NXN, OAF, OCIAD1, OCRL, OIP5, OPA1, ORAI2, ORC3, ORC6, ORMDL3, OSBPL8, PALM,
PANK1, PANX1, PAPSS2, PAQR7, PARM1, PARP14, PARP8, PCMTD2, PDHA1, PDHB, PDIA2, PDIA3, PDIA4, PDIA5, PDLIM1, PDLIM2, PEF1, PELI2, PER1, PFKFB3, PFKFB4, PHACTR2, PHC1, PHF14, PIK3CG,
PIP5K1B, PITRM1, PKIG, PKN2, PLCB3, PLCL2, PLVAP, POLR1B, POLR3D, PON2, POR, PPFIBP2, PPP1R13B, PPP1R15B, PRDM2, PRG2, PRG3, PRKCSH, PSMB2, PSMB7, PSMB9, PSMG2, PSPC1, PTDSS2, PTGIR,
PUS1, PUS7, PVR, PYGL, RAB17, RAB1B, RAB37, RAB3D, RAB44, RALGDS, RALGPS2, RAPGEF6, RARA, RASA2, RASSF3, RBKS, RBM27, RBM33, RBM8A, RCN3, RDX, REC8, REEP5, RENBP, RFNG,
RNF10, RNF144A, ROMO1, RPL37A, RPN1, RPS25, RSBN1, RTN4R, RUFY2, S1PR4, SCD5, SCLY, SDAD1, SDHA, SDSL, SEC24D, SEC63, SFSWAP, SGMS2, SH3KBP1, SLA, SLBP, SLC25A44, SLC35B2, SLC38A1,
SLC39A6, SLC41A3, SLC45A3, SLC45A4, SLC6A13, SLC75A1, SLC7A1, SLC7A8, SLCO3A1, SLK, SLMAP, SMAP1, SMG1, SND1, SNRNP40, SNX20, SPNS3, SRP72, SRPK2, SSR1, STK10, STX3, STXBP5, SVIP, SYNE1,
SYNGR1, SYTL4, TACC1, TACSTD2, TARS2, TARS3, TBC1D2, TBC1D22B, TBC1D9B, TBCB, TBCCD1, TBXA2R, TBXAS1, TCF25, TCIRG1, TCN2, TEC, TFG, TGFBR2, THOC7, THOP1, THRA, TIRAP, TJP2, TM6SF1,
TM9SF3, TMBIM6, TMED10, TMED3, TMED9, TMEM141, TMEM160, TMEM165, TMEM176A, TMEM205, TMEM229B, TMEM38B, TMEM50A, TMEM59, TMEM70, TMX4, TNFRSF21, TNFSF14, TONSL, TOR1A, TOR3A, TPM1, TRAM1, TRAPPC5, TRIM45,
TRIP12, TRMT1, TRMT61A, TSEN34, TSNAX, TSPAN31, TTYH2, TUBA1A, TXNDC5, UAP1, UBAP2, UBE2E3, UBR5, UBTD1, UBXN2A, UGCG, UHRF1, ULK3, UQCRC1, USP1, USP2, USP33, USP34, USP39, USP48,
USP6NL, UTP14A, UTP20, UTRN, VAMP2, VAT1, VAV1, VAV3, VEGFA, VPS13C, VPS35, VWA5A, WDHD1, WDR59, WDR74, WDR81, WDSUB1, WIPI2, WLS, WNK1, WRN, XBP1, XDH, XK, YDJC,
YLPM1, YPEL5, YWHAZ, ZBTB7A, ZFAND3, ZFP36, ZFP36L2, ZG16, ZMAT3, ZNF106
